Organism: Rattus norvegicus
Source: Rat Genome Database disease ontology annotations
Evidence codes: ISO sequence orthology

Genes annotated directly (1):
- Arpc4 (actin related protein 2/3 complex, subunit 4): ISO from OMIM

Disease: Developmental Delay, Language Impairment, and Ocular Abnormalities
A disease characterized by delayed acquisition of skills particularly affecting speech and language development, although many patients show mild motor delay. Caused by heterozygous mutation in the ARPC4 gene on chromosome 3p25.
Identifier: DOID:9005464
Synonyms: DEVLO
Parent terms: is a Language Development Disorders; is a Developmental Disabilities; is a Eye Abnormalities
